mitochondrial outer membrane permeabilization
Gallus gallus, Gene Ontology annotations

The process by which the mitochondrial outer membrane becomes permeable to the passing of proteins and other molecules from the intermembrane space to the cytosol as part of the apoptotic signaling pathway.

Identifier: GO:0097345
Synonyms: mitochondrion outer membrane permeabilization; MOMP
Parent terms: is a positive regulation of mitochondrial membrane permeability involved in apoptotic process; part of apoptotic signaling pathway
Aspect: biological process
Evidence codes: IBA biological aspect of ancestor; IEA electronic annotation; ISS sequence or structural similarity

Genes annotated directly (5):
- BLOC1S2 (biogenesis of lysosomal organelles complex 1 subunit 2): involved in, IEA
- BNIP3 (BCL2 interacting protein 3): involved in, IEA
- RHOT1 (ras homolog family member T1): involved in, IBA; IEA; ISS
- RHOT2 (ras homolog family member T2): involved in, IBA; IEA; ISS
- VDAC2 (voltage dependent anion channel 2): involved in, IEA
